Organism: Homo sapiens
Source: miEAA, miRWalk GO mature

microRNAs (4):
hsa-miR-125a-5p, hsa-miR-195-5p, hsa-miR-26b-5p, hsa-miR-98-5p

microRNA set: GO2000503 positive regulation of natural killer cell chemotaxis
